# X-linked retinitis pigmentosa

Organism: Homo sapiens
Source: DisGeNET, all sources
Class: Congenital Abnormality

Score 0.3 or more (1):
- RPGR (retinitis pigmentosa GTPase regulator)

Score 0.1 to 0.3 (1):
- RP2 (RP2 activator of ARL3 GTPase)

Score below 0.1, mostly text-mined (27):
OTC RCC1 RASGRF1 SOS1 ARL3 DYNLT3 MAPRE3 RCC1L AR CTNS CYBB DMD ERG FADS1 MYP2 OAT RASA1 RP24 TIMP1 ST8SIA4 DYSF OFD1 HESX1 ARHGEF2 SLC2A4RG
RPGRIP1 C1QTNF5

UMLS: C0339528
